# cyclin B1-CDK1 complex (GO:0097125)

Organism: Homo sapiens
Source: miEAA, GO Annotations indirect mature

microRNAs (132):
hsa-miR-548ar-5p, hsa-miR-6134, hsa-miR-548ab, hsa-miR-193b-3p, hsa-miR-5583-3p, hsa-miR-935, hsa-miR-367-3p, hsa-miR-6838-5p, hsa-miR-548t-3p, hsa-miR-663a, hsa-miR-495-3p, hsa-miR-92a-3p, hsa-miR-599, hsa-miR-548ae-5p, hsa-miR-24-3p, hsa-miR-548a-5p, hsa-miR-186-3p, hsa-miR-16-5p, hsa-miR-6849-3p, hsa-miR-410-3p, hsa-miR-4670-3p, hsa-miR-508-5p, hsa-miR-3910, hsa-miR-548d-5p, hsa-miR-548y,
hsa-miR-6511a-5p, hsa-miR-212-3p, hsa-miR-6845-5p, hsa-miR-302a-3p, hsa-miR-514a-5p, hsa-miR-4257, hsa-miR-548az-5p, hsa-miR-488-5p, hsa-miR-548am-5p, hsa-miR-548n, hsa-miR-6516-5p, hsa-miR-3617-5p, hsa-miR-548b-3p, hsa-miR-548i, hsa-miR-548au-5p, hsa-miR-6086, hsa-miR-363-3p, hsa-miR-548c-5p, hsa-miR-548bb-5p, hsa-miR-6720-5p, hsa-miR-548ay-3p, hsa-let-7b-5p, hsa-miR-20a-5p, hsa-miR-548b-5p, hsa-miR-4310,
hsa-miR-4714-5p, hsa-miR-548aq-5p, hsa-miR-541-3p, hsa-miR-3664-5p, hsa-miR-5589-3p, hsa-let-7g-3p, hsa-miR-590-3p, hsa-miR-548j-5p, hsa-miR-4477a, hsa-miR-4325, hsa-miR-195-5p, hsa-miR-15b-5p, hsa-miR-3160-3p, hsa-miR-548ad-5p, hsa-miR-455-3p, hsa-miR-107, hsa-miR-3145-5p, hsa-miR-4487, hsa-miR-301b-5p, hsa-miR-548w, hsa-miR-654-5p, hsa-miR-4750-3p, hsa-miR-548t-5p, hsa-miR-3612, hsa-miR-4747-3p,
hsa-miR-192-3p, hsa-miR-25-3p, hsa-miR-5585-5p, hsa-miR-548ap-3p, hsa-miR-6512-3p, hsa-miR-548h-5p, hsa-miR-301a-5p, hsa-miR-3163, hsa-miR-650, hsa-miR-4256, hsa-miR-6507-5p, hsa-miR-641, hsa-miR-132-3p, hsa-miR-548o-5p, hsa-miR-548aa, hsa-miR-766-3p, hsa-miR-559, hsa-miR-103a-3p, hsa-miR-548ay-5p, hsa-miR-7703, hsa-miR-1278, hsa-miR-4709-5p, hsa-miR-205-5p, hsa-miR-2053, hsa-miR-424-5p,
hsa-miR-2467-3p, hsa-miR-7157-5p, hsa-miR-4649-5p, hsa-miR-3161, hsa-miR-32-5p, hsa-miR-4293, hsa-miR-1910-3p, hsa-miR-558, hsa-let-7a-2-3p, hsa-miR-548ap-5p, hsa-miR-183-5p, hsa-miR-6762-5p, hsa-miR-15a-5p, hsa-miR-548ak, hsa-miR-5683, hsa-miR-4517, hsa-miR-556-3p, hsa-miR-548as-3p, hsa-miR-6499-3p, hsa-miR-548as-5p, hsa-miR-5688, hsa-miR-497-5p, hsa-miR-1295b-3p, hsa-miR-4468, hsa-miR-92b-3p,
hsa-miR-31-5p, hsa-miR-377-5p, hsa-miR-6729-5p, hsa-miR-548at-3p, hsa-miR-3192-5p, hsa-miR-6089, hsa-miR-1277-5p
